Structure: hyomandibula
Species: Danio rerio
Database: Alliance of Genome Resources curated wild-type expression
Description: The hyomandibula is the large, dorsal-most member of the hyoid arch.  It begins ossifying in the dorsal edge of the hyosymplectic cartilage near the hyomandibular foramen (4.6 mm NL). Ossification spreads through the cartilage, and sheets of membrane bone form off the cartilage model anteriorly and posteriorly (6.6 mm). In the adult, the hyomandibula has cartilage-capped anterior and posterior articulating heads that meet the sphenotic-prootic fossa and the pterotic fossa, respectively, in synovial joints.  A posterior knob of bone develops, also capped in cartilage, and it forms a synovial joint with the opercle.
Identifier: ZFA:0000672
Synonyms: hyomandibular
Parent terms: is a endochondral bone; part of dorsal hyoid arch
Aspect: zebrafish anatomy

Genes expressed here (11):
- atoh8 (atonal bHLH transcription factor 8): (Larval:Day 5, RNA in situ) PMID:40152384
- col10a1a (collagen, type X, alpha 1a): (Larval:Day 5, RNA in situ) PMID:19161246; (Larval:Day 5, RNA in situ) PMID:20226781; 1 more
- dlx1a (distal-less homeobox 1a): (Larval:Day 4, RNA in situ) PMID:16534783; (Larval:Day 5, RNA in situ) PMID:16534783
- dlx2a (distal-less homeobox 2a): (Larval:Day 6, RNA in situ) PMID:16534783; (Larval:Day 5, RNA in situ) PMID:16534783; 1 more
- dlx2b (distal-less homeobox 2b): (Larval:Day 5, RNA in situ) PMID:16534783; (Larval:Day 4, RNA in situ) PMID:16534783
- dlx3b (distal-less homeobox 3b): (Larval:Day 4, RNA in situ) PMID:16534783; (Larval:Day 5, RNA in situ) PMID:16534783
- dlx4a (distal-less homeobox 4a): (Larval:Day 4, RNA in situ) PMID:16534783; (Larval:Day 5, RNA in situ) PMID:16534783
- dlx4b (distal-less homeobox 4b): (Larval:Day 4, RNA in situ) PMID:16534783; (Larval:Day 5, RNA in situ) PMID:16534783
- dlx5a (distal-less homeobox 5a): (Larval:Protruding-mouth, RNA in situ) PMID:16534783; (Larval:Day 4, RNA in situ) PMID:16534783
- dlx6a (distal-less homeobox 6a): (Larval:Day 5, RNA in situ) PMID:16534783; (Larval:Day 4, RNA in situ) PMID:16534783
- fras1 (Fraser extracellular matrix complex subunit 1): (Larval:Protruding-mouth, RNA in situ) PMID:22782724
